# regulation of mitochondrial fusion

Organism: Rattus norvegicus
Source: Gene Ontology annotations
Aspect: biological process
Evidence codes: ISO sequence orthology

Any process that modulates the frequency, rate or extent of merging of two or more mitochondria within a cell to form a single compartment.

Genes annotated directly (1):
- Mtch2 (mitochondrial carrier 2): involved in, ISO

Further genes annotated to more specific terms (18):
- Adck1 (aarF domain containing kinase 1)
- Bnip3 (BCL2 interacting protein 3)
- Dnm1l (dynamin 1-like)
- Huwe1 (HECT, UBA and WWE domain containing E3 ubiquitin protein ligase 1)
- Mfn1 (mitofusin 1)
- Mief1 (mitochondrial elongation factor 1)
- Miso1 (mitochondrial inner membrane subdomain organizer 1)
- Msto1 (misato mitochondrial distribution and morphology regulator 1)
- Mtfp1 (mitochondrial fission process 1)
- Mul1 (mitochondrial E3 ubiquitin protein ligase 1)
- Oma1 (OMA1 zinc metallopeptidase)
- Opa1 (OPA1, mitochondrial dynamin like GTPase)
- Pld6 (phospholipase D family, member 6)
- Potec (POTE ankyrin domain family, member C)
- Prkn (parkin RBR E3 ubiquitin protein ligase)
- Tfrc (transferrin receptor)
- Vat1 (vesicle amine transport 1)
- Yme1l1 (YME1-like 1 ATPase)

Identifier: GO:0010635
Parent terms: is a regulation of mitochondrion organization; is a regulation of anatomical structure morphogenesis
Regulates: regulates mitochondrial fusion
Child terms with annotated genes: positive regulation of mitochondrial fusion (8); negative regulation of mitochondrial fusion (11)
